Myocardin family
Homo sapiens, HGNC gene groups

References: PMID:27060572.

Identifier: HGNC group 1407

Members (4):
- MAMSTR (MEF2 activating motif and SAP domain containing transcriptional regulator)
- MRTFA (myocardin related transcription factor A)
- MRTFB (myocardin related transcription factor B)
- MYOCD (myocardin)
